cellular response to caffeine
Canis lupus familiaris, Gene Ontology annotations

Any process that results in a change in state or activity of a cell (in terms of movement, secretion, enzyme production, gene expression, etc.) as a result of a caffeine stimulus. Caffeine is an alkaloid found in numerous plant species, where it acts as a natural pesticide that paralyzes and kills certain insects feeding upon them.

Identifier: GO:0071313
Parent terms: is a response to caffeine; is a cellular response to alkaloid; is a cellular response to purine-containing compound
Aspect: biological process
Evidence codes: IEA electronic annotation

Genes annotated directly (3):
- CASQ2 (calsequestrin 2): involved in, IEA
- RYR1 (ryanodine receptor 1): involved in, IEA
- RYR2 (ryanodine receptor 2): involved in, IEA
